lymphoblastic leukemia cell
Homo sapiens, Harmonizome dataset TISSUES Text-mining Tissue Protein Expression Evidence Scores

Lymphocytic leukemia characterized by an abnormal increase in the number of lymphoblasts. (BRENDA Tissue and Enzyme Source Ontology, BTO_0003676)

Set type: tissue
Association: protein-tissue associations from automated text-mining of biomedical literature
Measurement: association by text-mining

Genes (1641):
TP53, AKT1, CASP3, ANXA5, NOTCH1, HRAS, TYMS, MTOR, CD19, BAX, BCL2L1, CD7, CD34, TAL1, CCND1, EGFR, TNFSF10, CDK4, TGFB1, CASP8, CDKN1A, ABL1, CD4, NANOG, FN1,
ASRGL1, CDKN2A, PTEN, NR3C1, BIRC5, ESR1, BCL2L11, NUP214, IFNA1, DNTT, ABCB1, TNF, CDK2, PARP1, CDH1, HDAC9, BCL2, SRC, XIAP, ASNS, LMO1, JUN, IL2, KRAS, ERBB2,
MMP2, CDK6, IL7, CD9, FPGS, CD44, TCF3, IGF1, NRAS, CD33, LYL1, CD22, DHFR, CSF2, DCK, FADD, PCNA, ICAM1, CASP9, FLT3, CCND3, CD24, PRKDC, SOX2, MYC,
FASLG, CD58, MVP, PTGS2, CHL1, TG, TFRC, MDM2, NOTCH3, MMP9, IL1B, IGF1R, BCR, NOTCH4, SINHCAF, TLX1, PBX1, LGALS4, ATM, FUT4, INSR, CXCL12, ERBB3, ZNF207, CD40LG,
ALPG, ALPL, ALPP, GLB1, TOP1, FBXW7, CHEK1, HSPA4, MCRIP2, CD40, PROM1, CDKN1B, INS, PGR, H3-3B, H3-3A, GAPDH, PMAIP1, CCNB1, TOM1, ABCC3, H3-7, NCAM1, RB1, FGF2,
ITGA5, DNAH8, VEGFA, ABCC1, KLF4, IL3, TIMP2, RUNX1, BRAF, IL4, MAML1, CXCR4, MUC1, PNP, PLK1, IL6, CD38, ABCG2, TPCN1, ODC1, LMNB2, SLC5A5, IGF2, CPNE7, HSP90AA1,
YY1, ESR2, HDAC1, PIK3CA, LYN, H2AX, MORN1, SREK1, CD80, EEF1A1P6, RET, ETV6, MYB, ZHX2, KPNA6, REL, SRSF1, POU2F1, GALNT1, FOS, TF, ERCC1, NFKBIA, FLT1, TIMP1,
XPA, JAK3, ELANE, EEF1A1, GSTA1, CD5, THY1, STAT3, FGF1, DECR1, AIFM1, BUB1, RPS6KB1, PRMT8, MTAP, CRKL, AURKB, ASB15, ITGA4, NGF, MAPK8, LCK, NKX2-5, GSTA3, GSTA4,
GSTA2, MET, SETD7, NFIC, NFIX, ZNF146, BCL11B, B4GALNT1, EIF4EBP1, STAT1, CD86, PCDHGA12, MAPK3, SEBOX, SOD2, CDC42SE2, CDH2, PHF8, DNMT1, NUBPL, GMEB2, NOL6, PLAU, MRPS12, CSF3R,
VCAM1, RNASE1, LTA, MCL1, TGFBR2, NUP210, IL1A, TAT, HMGB1, STIL, PPP1R15A, CD46, NOTCH2NLA, TLX3, MTCH1, RASSF1, NOTCH2, GART, RBM47, IL2RG, MGMT, REC8, ZNF157, QSOX2, SLC22A16,
CHST14, P4HA3, BGLAP, TERT, PNPT1, SLC2A1, FTL, PMPCB, MLLT1, GATA3, CRLF3, ACTG1, HLA-B, IL2RA, TAPBP, MMP1, F2, PTCH1, ACP3, GJA1, DACH1, ACTB, ERBB4, PLG, HIF1A,
MNX1, APAF1, FTH1, BIRC3, PCNT, ARIH1, GNL2, LGALS7, BLNK, MCM9, ALB, PLEKHB1, COQ2, EIF2AK3, AR, MMP14, CHUK, EXOC4, CASKIN1, UTP14A, CAV1, DIABLO, LGR5, WNT3A, TAL2,
PDGFB, CREB1, TRAC, ITGA2, CD55, RASEF, LPO, CFLAR, BRF1, ATP2B3, RAB1A, IGH, RARS1, ADA, ITPR3, GGH, ITGA3, GPR146, CAT, AUP1, XRCC6, AK6, CTSS, ERCC2, SYK,
HLA-C, LGR6, GUSB, IGLV2-23, ITPR1, RAD51, CALM3, CALM2, SLC25A28, CALM1, PPARG, MRFAP1, TYR, MYCN, LGALS7B, RPL38, FYCO1, CALR, CADM1, CD59, AURKA, AIFM3, HNF4A, GADD45A, SKP2,
GFAP, HLA-A, TUBA1A, GPR107, RPS11, FYN, FARSB, IRS2, WT1, BRCA1, RUFY1, SOX4, JAK2, PDXK, ETS1, MCOLN1, TNS1, ID1, TLR4, HAVCR1, TRIB2, CAP2, TYMP, RELA, SELE,
SLC29A1, PANX1, CASP2, IFNAR1, DNMT3B, GMEB1, HBQ1, CASP10, HMMR, VPS52, STAT6, KLF10, CFTR, EVPL, IRS1, CDC20, KDM1A, ARHGDIB, AASDHPPT, FARS2, NMBR, CR1, QSOX1, DOT1L, PNO1,
RBP2, HIC2, OPCML, SST, BRD4, OXA1L, HBA1, UXS1, AP2B1, ATR, ST8SIA6, NF1, OSGIN2, B3GAT1, KRT14, SAT1, BNIP3, TGFB2, CSDC2, HMBS, GSTP1, PHB1, KRT8, MX2, KDM8,
C1QBP, TRPM6, HBA2, NKX3-1, IKZF2, JAK1, ITGAL, CYP1A1, ARV1, PREB, DDX43, LY6H, RAG2, TYRO3, AKT2, WDR35, IKZF1, CDK1, COIL, EPC2, IFNGR2, CDCA3, PHF6, COQ8A, TGFB3,
KDM7A, CASP7, RAB40AL, MRPS7, JAG1, RPL37A, TJP1, CHKA, IGFBP3, KRT18, PDGFRB, CREBBP, MCM2, GIMAP5, TSPO, G6PC3, MMP3, CDKN2B, IVL, JAG2, CTSD, COX7C, RUNX2, XRCC1, PPFIBP2,
ANXA2, SMN2, IQGAP3, PLA2G1B, AXL, MERTK, NES, PTPRC, RAG1, CALML5, CDC42, SNRPE, PAX5, CD177, CD63, SNRPN, NOS3, GNL3, ABCC4, MC1R, GLUL, CA7, PAX2, MLH1, CBX8,
IGFBP1, CCL25, LMO2, MMP13, HOXA10, HNRNPL, RTP2, NFIB, TMEM132D, GLIS2, RPL13, C19orf48P, IGFBP2, BMP2, PML, ABCB4, CD83, EFNA5, NFIA, HLA-E, MLXIP, GABRB3, ITGAM, FOXM1, C1QTNF1,
PTPN11, CD276, RAB33A, DUSP14, MAPK14, SON, FKBP4, UBE2Q1, MUTYH, DNM2, LGALS3, IGFBP6, FILIP1L, H4C3, H4C2, H4C1, H4C6, H4C5, H4C4, H4C12, H4C11, H4C9, H4C8, H4C15, H4C14,
GATA6, CEACAM1, NXPH1, FGF19, MAP3K20, H4C13, H4C16, ARL17B, NBR2, SLC29A2, AREG, GCN1, WNT16, HES4, YY2, DPP4, TBATA, C1R, CXCL8, POMC, PLK2, SLC49A4, EZH1, DSG2, PTPA,
PRPS2, TNFRSF13C, DUT, KDM4D, GPR34, THAP1, IPO4, ENTPD5, GLO1, CCR7, ITGA6, PLAT, UTF1, UNG, TLR7, S100A10, ASF1A, BSND, GALNT6, TBL3, LOX, TSPAN7, NTM, DLC1, GRPR,
FGFR2, NID1, SSBP3, FAS, CYP1A2, DAXX, VWF, KMT2A, FES, NUP155, CDK7, GRIK4, NAA10, ATP2B2, FER, SMC4, RAC3, SP6, TNFSF13B, DUX4L4, DUX4L9, CD37, HJURP, BTBD9, NT5E,
RAC1, MECOM, KRT13, VCL, RPL23A, DDX41, CTPS2, KCNH2, SPP1, KITLG, CD81, ATP5F1B, GJB2, TCF12, OCA2, MIB1, MKKS, CYP1B1, ALK, MTR, CHPF, EPOR, TSG101, MAPK9, GATA2,
HDAC11, FAM120B, ZBTB16, ID3, HSPA1B, CTAGE1, PNLIPRP1, ATP4B, HSFY1, HSFY2, GCLM, IFNB1, EZH2, TOP3A, ATP6V1C1, EP300, VDR, DPP9, XRN2, DSCR8, FUT7, TMEM200C, TMEM200A, NOX3, PDGFRA,
RBPJ, LGALS1, HPGDS, ABCC13, CIRBP, SLC22A1, PLCG2, TRAF3, TRAF4, TAF12, CTCF, HSP90B1, RHD, PKD1L3, TRMU, DKK3, CD68, SERPINB9, LAMB2, EPHA2, SPRY3, PSMA5, CAP1, CEP290, MIR100,
CXCL10, FBXO43, HPRT1, CA9, COL1A2, TYK2, LGALS8, E2F1, RPL27, VRK2, AFP, PLCG1, VAV1, TBCD, CCR5, CALCA, SIN3A, CYLD, NUAK2, PRMT2, NELFB, AICDA, KLK2, MVD, RPH3A,
PCSK6, BECN1, NGFR, CDC123, RAB11FIP1, NMI, SULT1C2, TET1, RHOJ, LIG1, CITED1, DGKG, ELAVL3, NFKB1, HBG2, RAB5C, CDT1, CDA, ERVW-1, CBL, GRB2, BTK, DGUOK, ACOT1, PTPRD,
CD2, IGHV3-30, PTPN12, CD247, DCTD, TOP2B, DTYMK, GZMB, ATIC, KNTC1, PSMB5, CD3G, SMPD2, TK1, SPN, PPIA, BACH2, IMPDH2, CASP6, PRF1, APOBEC3G, TXN, CD82, IGHD3-10, WAS,
STYK1, NFKBIB, DDX51, ITK, TNFRSF10A, NFAT5, IMPDH1, POU2F2, CARD17P, MME, FAF1, CD28, LCP2, CD79B, ICAM3, CD53, LMNB1, ATL2, SATB1, RGS16, CD47, CTPS1, CRK, CCNT1, METTL9,
TMPO, LAT, IL4R, PEG10, TPMT, PDE6D, STAT5A, B2M, ADK, CCR4, GZMA, AKAP8, TNFRSF1A, MOGS, C1GALT1C1, UHRF1, APBA1, AVEN, CENPV, LIG4, ULBP2, TNFRSF10B, P4HB, SELL, EIF3M,
HSPA8, JUND, CD1B, ATRIP, CD69, RASGRP1, IGHV4-39, PTPN3, FCER2, GBGT1, MSH2, DHODH, DUSP1, CR2, PTPN1, SPIB, NAA20, OR10A4, OAT, BATF, TMEM11, NPM1, CAST, SLC28A2, HCK,
VIL1, CACNA2D4, PAK2, CD1A, SMPD1, CDKN2D, GDI2, BCAR1, HSP90AB1, NUCLEOLIN, KLRC3, IRF2, UGCG, ZNF43, EZR, RNASEL, LYNX1, ARHGAP44, BCL2L10, SRSF5, TARS1, SERPINH1, MTX3, NBPF10, CCAR1,
TRIM5, CILK1, INPP5D, NBPF9, NBPF15, SH2B3, IGLV7-43, EHMT2, ABL2, SLCO3A1, IKBKB, NFYA, PRIM1, FYB1, NFIL3, FASTK, ADAM15, CCR9, ZFAT, GZMH, AMBP, KHDRBS1, EGR1, FOLR2, COLGALT1,
ABCA2, GRIN3B, CDC25C, CCL3L1, ARHGDIA, HBZ, TMEM123, FOLR1, SRSF7, YWHAE, CTRL, CLNS1A, CD72, CAPN2, BID, GNG8, HLCS, RIPK1, MSN, EIF2AK4, CNOT9, VPS50, ST6GAL1, HRG, PTK7,
PNMA6A, CCND2, FKBP5, CYTH1, MUS81, CDK9, EIF2AK2, CAMKV, TAPT1, MAP2K4, TXNIP, HRK, CNTLN, HCFC1, PHB2, NMT1, PACSIN2, SLC35G1, HS6ST3, RNLS, CD244, RELB, BPIFC, UBE3B, CSPG4,
IGHV4-34, STIM1, MSRB2, FKBP1A, C6orf120, ANXA1, SF3A3, DOK1, ZNF708, PIGF, SIT1, ESRRA, SIGLEC9, CCRL2, CABS1, STAT5B, FBXO6, DNAJA1, MIA2, TRIM39, PFKFB2, RANBP1, EIF3I, BIRC2, ECHDC3,
DNTTIP1, ZNF18, ADAM17, PLEK, APBB1IP, GADD45GIP1, LRP1B, SIGLEC10, CXCR1, SKAP1, GRM8, EDC4, MMP28, PRR5L, HTRA2, APOBEC3H, PIM2, CNTN2, CD3D, NFKBIE, DRG2, NKX6-1, SLC2A14, MAP4K1, NUMA1,
NFATC2, PIF1, POLR2J, PPP1R13L, WDR82, PRDX5, FUT8, ETS2, PSMB8, TNFSF8, ST6GAL2, GRAP2, DHX32, HOXB8, APOBEC3D, IKBKG, EPHA3, MIR17, GCAT, ZNF33A, CTU2, SLC1A7, PTK2B, ABCE1, SLC5A6,
RECQL4, IER2, LDB3, RASA1, ADORA3, BST2, SGMS1, GNLY, SLURP1, PPAT, SLC4A3, EIF4G1, MSRA, AKAP1, ORAI1, IL10, MCM4, HOXB5, CLEC16A, NT5C2, PRKCA, EIF4E, CD226, MKRN3, MTHFD1,
HEXIM2, CHERP, ZNF16, LGALS9, RCAN1, PAFAH2, PRKAR2B, DCLRE1C, VRK1, TENT4A, MCM6, ST6GALNAC4, APRT, STRN3, PTPRA, SDHC, DYNC1H1, AK3, TCERG1, PFKFB1, GLRX, EPHB6, SLC19A1, VPREB1, ZFP36,
PPP1R10P1, EBF1, DNMT3A, HECA, SLC28A1, SET, RCSD1, CD74, CXCR5, NUP88, FBXO10, MAG, GLIPR1, EHMT1, KCNN2, EIF4G3, DPP8, PPP3CA, USP16, TNFRSF25, SLC14A2, MMUT, KAT5, MIR22, CCKBR,
EED, IL1RN, ASB1, CCT2, PWP1, PPP2R5C, PRKD2, B3GALNT1, NUDT1, MAPRE1, UPP1, POU2AF1, ADAM28, LAT2, AOX1, SDHD, VTCN1, U2AF2, C1GALT1, PPP3R1, SDHB, TMSB4X, KLRK1, LHX4, SELENBP1,
CAND2, CST7, POLR2F, CD6, PPP2CA, GHITM, PALM2AKAP2, H2AC14, H2AC7, H2AC12, H2AJ, REV3L, DEK, UCK1, MACROH2A2, TMEM53, UCKL1, PPP6C, UCHL3, PLAGL1, H2AC17, H2AB1, H2AB2, H2AZ2, GRAP,
ADCY2, H2AC11, ATP2A3, PPP5C, H2AC8, H2AC4, TXK, POLB, SPHK2, DDN, PPP3CC, RHBDD1, PDS5B, PPP2CB, MED28, SELPLG, PTPRF, PLD3, LUC7L3, SIGLEC14, PPIB, DOCK2, PPEF1, GAB2, SCYL1,
MAPK15, CCL3, TXNRD3, MACROH2A1, RAC2, MAT2A, HNRNPU, ASXL1, PPP1CB, BTNL9, UCK2, USP11, RBM25, PRAP1, ULBP3, GNG12, DMWD, TSC22D3, PSMG1, AKT1S1, IL16, SNRNP27, PTS, YRDC, MAP4K2,
MTMR1, C4A, PPP3CB, OSGEP, NUCKS1, DIDO1, RAD21, ISG20, ARHGAP8, ITGB2, PPP1CA, SRGN, ALG3, PRKCB, MOAP1, GLYCAM1, DOCK5, CHML, SNED1, CLTA, PPP1CC, KDM1B, CAMK4, NCS1, RPP21,
KLF2, IL7R, CES1, BTN3A2, CDC50A, SRSF4, CCNF, MRPL12, CXCR2, TNFRSF13B, STARD3, MAP4K5, IRF4, MTO1, NFYB, CACNA2D3, H3-5, PTGDR, MAT2B, CCL15, MAPK1, URI1, CSN1S1, CD99, LTF,
PTPN6, ZNF195, RBSN, RDX, ZNF347, LEF1, FLNB, MZF1, APOBEC3B, HS6ST2, SP1, MICA, HINFP, DGKZ, CYFIP2, PTGFR, DNAJB1, RO60, CANX, PDPK1, VDAC1, TSPAN1, BTG2, CFL1, RORA,
PPP4C, IGBP1, STAT2, MBP, NME1, MMP25, GIN1, GNB1, MAPK11, ADAM7, GUCA1B, MAPKAPK2, AATF, MIR187, TSPAN8, PROCR, CXCL6, NFKBIL1, PXN, VAMP7, HMGB2, PSEN1, ELAVL1, HMGA1, POLD1,
ANXA6, ILF3, PTPRCAP, SMAD7, PKN1, SSB, PPIF, MT4, PTPN22, BIRC7, HNRNPA1, ULBP1, SLC17A9, RNASEH2A, SMARCA1, CTLA4, KCNK2, MGAT4C, MTRR, NFATC1, CSK, RRM1, TLE3, AHCY, HINT1,
CD8B, IRF1, TIAL1, CISH, FDX1, NFKB2, RANGAP1, ESYT1, GSDME, PDLIM7, CD1E, SFTPA2, CSNK2A1, MLLT10, MINK1, H2BC26, H2BC18, H2BC9, H2BC5, CHAT, H2BC1, FUT2, ABCA3, DNASE1L3, CIP2A,
RAP1B, SRRM2, MMP16, TARS2, HEMGN, ABCB7, SSBP2, ZSCAN1, UBIAD1, HLTF, CDK10, H2BC7, H2BC4, CARS1, RERE, SYVN1, GNE, CPSF4, SOCS2, SMARCD3, DCXR, AKAP17A, SOS1, HIF1AN, MSLN,
KPNA2, RDH5, BOC, MAD2L1P1, SEZ6L2, GRHL1, PRKACB, IFNA21, NCOA1, PLA2G4A, TKT, POLDIP3, TPI1, MED10, RAB11B, CYP51A1, ZFX, IFNA17, SCN3A, TARP, ALDH4A1, GUK1, KLRF1, RAN, PSME1,
PDE8A, MAD2L1, HLA-G, TWIST2, HIVEP1, RHOU, DHPS, ADAM10, SOS2, CD151, TBX1, MTX1, AVP, PGLS, RFC2, RRAS, GRIA4, RBMXL1, CXCL13, SUMO1, SLC67A1, CCL19, SFTPA1, HOXB7, MACROD1,
CCR6, BCL2L2, CERS5, SFN, WNT10A, AKAP9, CD96, F8A1, F8A2, HDAC2, DDX6, ATAD2, EEF2, SOCS3, MPIG6B, IRAG2, NDST1, FUT1, TCL1A, HSPA6, HDAC3, XRCC4, IL32, ANP32A, KIR3DL3,
MAN2C1, RAB3IP, MARS1, ERC1, CD1C, CMPK1, DLK1, SEL1L, GNS, MGAT4B, TRIM45, RASSF5, KIF5B, FCHSD2, MYBL2, CFH, PARG, ASGR2, SCN8A, ST3GAL2, PDZK1IP1, DGCR8, RBMX, TAGLN2, PICK1,
ASGR1, MIR146A, RNH1, GADD45B, UEVLD, MIR210, IL2RB, H1-3, IFNAR2, NRCAM, SPEN, EHD1, HEY1, CCL21, GHRH, MGAT4A, SARS1, CEACAM3, ISG15, BMX, SLCO1A2, SFMBT1, BCL10, RBM15, FBXO17,
MX1, CDC37, NCCRP1, EPHB4, CCL20, RHOA, MCM8, DEDD, PIM1, ZFYVE9, GFI1B, EIF5A, BBC3, LTB4R, DTX1, CDKN1C, BCKDHB, HOXB6, USH2A, ZMPSTE24, C3AR1, IDI1, SLC11A1, TNFSF9, AGK,
ETV4, PRDX1, CBFA2T3, TYROBP, TEP1, PDE7A, PDCD5, HES2, FUT3, GNGT1, PIAS2, SPRY4, ITGAX, DLL4, SLC5A8, AFF1, RCOR1, HES5, PRDX6, SLC1A5, BTC, MPO, SH2D1A, RPL22, MADD,
CACNA1B, SPI1, AMFR, FBLIM1, CCR1, KIR3DL2, UBE2N, EEF1A2, GRM1, CDKN2C, PDE4C, ADAM8, RRM2B, CUL5, BCL2A1, CUL1, APOB, PTGES3, CRAT, PLAUR, TOX, HIVEP2, IL1R1, KCP, TNNT3,
SLC17A8, FURIN, KMO, CNTN5, MGAM, FAU, HADHB, NPAT, UBC, POU4F3, NCOA3, MEF2C, BNIP1, CENPC, IL11, LDHB, TICAM2, NAA50, MNT, A4GALT, EFNB1, TDG, RPS27A, TRAF1, AP1M2,
DFFB, EGR3, NFU1, TXNRD1, TRADD, CHRM2, MPZL1, AHRR, EFNB2, NAPSA, HAX1, HSD3B2, MAP1LC3B, EGLN2, WRNIP1, ABCC5, AKAP11, SLC30A5, ENDOG, EXOC6, CDC25A, DAP3, PDCL, E2F4, NKX2-1,
ITPA, PODXL, SMAD6, AIP, RAPGEF1, AP2M1, PTK2, FANCB, ACAA1, OPRPN, SIX6, FKBP2, PDE4A, HEBP2, MARK3, PDCD11
